Organism: Macaca mulatta
Source: Gene Ontology annotations
Aspect: molecular function
Evidence codes: IBA biological aspect of ancestor; IEA electronic annotation; ISS sequence or structural similarity

Genes annotated directly (5):
- A0A5F7ZLK6: enables, IBA; IEA
- CCL19: enables, IEA
- CCL21: enables, IEA; ISS
- CCL5: enables, IEA
- CCRL2: enables, IEA

Further genes annotated to more specific terms (69):
- C3 (complement C3)
- C5 (complement C5)
- CCL1
- CCL11
- CCL13
- CCL14
- CCL15
- CCL16
- CCL17
- CCL18
- CCL2
- CCL20
- CCL22
- CCL23
- CCL24
- CCL25
- CCL26
- CCL27
- CCL28
- CCL3
- CCL4L1
- CCL7
- CCL8
- CCR2
- CNIH4
- CX3CL1
- CX3CR1
- CXCL1
- CXCL10
- CXCL11
- CXCL12
- CXCL13
- CXCL14
- CXCL16
- CXCL17
- CXCL3
- CXCL6
- CXCL8
- CXCL9
- DEFB1 (defensin beta 1)
- DEFB114 (defensin beta 114)
- DEFB130B (defensin beta 130B)
- DEFB4 (b-defensin2-like)
- ITCH (itchy E3 ubiquitin protein ligase)
- LOC100423131 (lymphotactin)
- LOC100423954
- LOC100424064 (growth-regulated alpha protein-like)
- LOC100426537
- LOC100430627
- LOC114673087
- LOC114675435
- LOC114676064 (defensin beta 4A)
- LOC114680396
- LOC693962 (beta-defensin 104A)
- LOC694235 (beta-defensin 103A)
- LOC701946
- LOC703390 (uncharacterized LOC703390)
- LOC707363 (beta-defensin 110)
- LOC714514 (complement C3)
- LOC721200 (complement C4-A)
- LOC723314
- MSMP (microseminoprotein, prostate associated)
- NARS1 (asparaginyl-tRNA synthetase 1)
- NES (nestin)
- PF4 (platelet factor 4)
- PF4V1 (platelet factor 4 variant 1)
- PPBP (pro-platelet basic protein)
- TFF2 (trefoil factor 2)
- XCL1

GO term: chemokine receptor binding
Binding to a chemokine receptor.
Identifier: GO:0042379
Parent terms: is a G protein-coupled receptor binding; is a cytokine receptor binding
Child terms with annotated genes: chemokine activity (54); CX3C chemokine receptor binding (3); CXCR chemokine receptor binding (16); CCR chemokine receptor binding (44)
